positive regulation of nfat protein import into nucleus
Homo sapiens, Harmonizome dataset GO Biological Process Annotations

Any process that activates or increases the frequency, rate or extent of the movement of an NFAT protein from the cytoplasm to the nucleus. (Gene Ontology, GO_0051533)

Link: http://amigo.geneontology.org/amigo/term/GO:0051533
Set type: biological process
Association: gene-biological process associations from curated gene annotations
Measurement: association by literature curation

Genes (8):
AKAP6, CHERP, LACRT, PPP3CA, PPP3CB, PPP3R1, SLC9A1, TNF
